Organism: Xenopus tropicalis
Source: Alliance of Genome Resources disease annotations
Evidence codes: IEA electronic annotation

Associated genes (1):
- ern1 (endoplasmic reticulum to nucleus signaling 1): marker via orthology, IEA based on ERN1 (Hsa)

Further genes annotated to more specific terms (11):
slc7a5, fgfr3, kmt2c, atr, kdm6a, tp53, ntrk3, slc3a2, mtus1, xrn2, uchl1

Disease: oropharynx cancer
A pharynx cancer that is located in the oropharynx.
Identifier: DOID:8557
Synonyms: cancer of oropharnyx; cancer of the oropharynx; malignant neoplasm of oropharynx; malignant oropharyngeal tumor; malignant tumor of oropharynx; malignant tumour of mesopharynx
Parent terms: is a pharynx cancer; is a Oropharyngeal Neoplasms
Child terms with annotated genes: tonsil cancer (11)
